Set: acetazolamide CTD 00005298
Species: Homo sapiens
Database: Enrichr library DSigDB
Set type: genes related to a drug: targets, kinase assay hits, perturbation signatures and literature links
Resource: http://tanlab.ucdenver.edu/DSigDB/DSigDBv1.0/

Genes (11):
- CASP3 (caspase 3)
- CA12 (carbonic anhydrase 12)
- AQP1 (aquaporin 1 (Colton blood group))
- CA2 (carbonic anhydrase 2)
- MMP12 (matrix metallopeptidase 12)
- MMP2 (matrix metallopeptidase 2)
- CA9 (carbonic anhydrase 9)
- CA1 (carbonic anhydrase 1)
- CA3 (carbonic anhydrase 3)
- UMOD (uromodulin)
- AQP4 (aquaporin 4)
